# amide transport

Organism: Homo sapiens
Source: miEAA, miRPathDB GO Biological process mature

microRNAs (45):
- hsa-miR-16-5p
- hsa-miR-31-5p
- hsa-miR-200a-3p
- hsa-miR-186-5p
- hsa-miR-26a-5p
- hsa-miR-92a-3p
- hsa-miR-493-3p
- hsa-miR-652-3p
- hsa-miR-423-3p
- hsa-miR-1180-3p
- hsa-miR-23a-3p
- hsa-miR-218-5p
- hsa-miR-92b-3p
- hsa-miR-451a
- hsa-miR-29b-3p
- hsa-miR-378a-3p
- hsa-miR-615-3p
- hsa-miR-22-3p
- hsa-miR-4278
- hsa-miR-6789-5p
- hsa-miR-223-3p
- hsa-miR-126-3p
- hsa-miR-27a-3p
- hsa-miR-15a-5p
- hsa-miR-503-5p
- hsa-miR-146a-5p
- hsa-miR-141-3p
- hsa-miR-195-5p
- hsa-miR-877-3p
- hsa-miR-149-5p
- hsa-miR-33a-5p
- hsa-miR-221-3p
- hsa-miR-30a-5p
- hsa-miR-1-3p
- hsa-miR-34a-5p
- hsa-miR-100-5p
- hsa-miR-155-5p
- hsa-miR-125b-5p
- hsa-miR-125a-5p
- hsa-miR-15b-5p
- hsa-miR-1296-5p
- hsa-miR-324-3p
- hsa-miR-331-3p
- hsa-miR-29a-3p
- hsa-miR-663a
